# congenital secretory chloride diarrhea 1

Organism: Mus musculus
Source: Rat Genome Database disease ontology annotations
Evidence codes: IAGP association of genotype and phenotype; ISO sequence orthology

A secretory diarrhea characterized by excretion of large amounts of watery stool containing high levels of chloride, resulting in dehydration, hypokalemia, and metabolic alkalosis that has material basis in homozygous mutation in the SLC26A3 gene on chromosome 7q22-q31.

Genes annotated directly (1):
- Slc26a3 (solute carrier family 26, member 3): IAGP from MouseDO; ISO from CTD; ISO from OMIM; 2 more

Identifier: DOID:0060296
Synonyms: congenital chloride diarrhea; congenital chloride diarrhea, Finnish type; congenital chloride diarrhoea Finnish type; congenital chloridorrhea; congenital secretory chloride diarrhoea 1; congenital secretory diarrhoea, chloride type
Parent terms: is a secretory diarrhea; is a autosomal recessive disease; is a congenital diarrhea; is a inherited metabolic disorder
